NEURODEVELOPMENTAL DISORDER WITH CEREBELLAR ATROPHY AND WITH OR WITHOUT SEIZURES
Rattus norvegicus, Rat Genome Database disease ontology annotations

Identifier: DOID:9009220
Synonyms: NEDCAS
Parent terms: is a epilepsy; is a Neurodevelopmental Disorders; is a primary cerebellar degeneration
Evidence codes: ISO sequence orthology

Genes annotated directly (3):
- Agtpbp1 (ATP/GTP binding carboxypeptidase 1): ISO from ClinVar PMID:25741868
- Brat1 (BRCA1-associated ATM activator 1): ISO from OMIM; ISO from ClinVar PMID:16452482
- Elac2 (elaC ribonuclease Z 2): ISO from ClinVar PMID:28492532
